Organism: Homo sapiens
Source: Enrichr library Rare Diseases AutoRIF ARCHS4 Predictions
Set type: genes associated with a disease
Resource: https://amp.pharm.mssm.edu/geneshot/

Genes (200):
CMKLR1, RAB5C, SLC43A3, FMNL3, TYMP, LGMN, RHOG, CH507-9B2.1, TOM1, HLA-DRB1, NPL, SLC15A3, FCGRT, RAB35, DPP7, GAA, VSIG4, BCL3, CSF1R, ARHGAP30, SH3BP1, TNFRSF14, CORO7, MSC, GRAMD1A,
RIN3, WDR81, SUN2, PLEKHO2, EFHD2, GAK, TFEB, FCGR2B, ISY1-RAB43, LCP1, TGFB1, MYO9B, SIGLEC1, LAMP1, CD86, GNAI2, CHST11, KLF13, FMNL1, PSAP, DENND4B, C3AR1, SH3TC1, AP1B1, PIM3,
LILRB2, GPSM3, OSCAR, RAB7B, RELT, PPP6R1, KCNN4, WDFY4, NFKBIE, ARPC1B, ICAM1, CREG1, IFNGR2, ACP5, ARHGEF2, PRKCD, NFKB1, PLAUR, RNASE1, STXBP2, TRAF1, DOCK2, MYO1G, PNPLA6, MPEG1,
MAPKAPK2, CD68, HCLS1, SRC, CCR5, ARHGAP4, THEMIS2, TPP1, NFKB2, GRB2, TMC6, ZC3H12A, GRK2, SLAMF8, GRN, TLR2, C1QA, GPR84, CAPG, PPP1R9B, TNIP1, CTSD, SIPA1, TICAM1, PFKFB3,
ADORA2A, SIGLEC9, MMP9, TMEM127, CD84, RNF19B, IL4R, LILRB1, ADCY7, HLA-A, CLCN7, STK40, PTPN1, C1QC, ADA2, VAV1, CAPZB, PIK3R5, CHMP4B, MAN2B1, CYBB, CRTC2, SIRPA, ZNF710, ARHGAP45,
IL10RA, CTSZ, NRROS, EMILIN2, PPP1R18, SEPTIN9, ARHGAP31, CD163, CD40, STAT6, TCIRG1, LGALS9, NINJ1, RAPGEF1, FTL, PLEKHM2, LILRB4, TYK2, PPM1M, ARAP1, CYBA, HCK, ELL, GMIP, CTSB,
SLC43A2, IRF5, OGFR, KCNAB2, CYTH4, ABCD1, STAB1, CD53, PLEKHO1, SQOR, FCER1G, PLXND1, ELF4, CCR1, IFI30, CD4, RASSF4, CSK, PTPN6, SBNO2, NCKAP1L, PIK3AP1, LAPTM5, FERMT3, STAT5A,
MMP19, USF2, FPR3, CYTH1, MGAT1, RELB, GM2A, VASP, EHD1, PTK2B, ARRB2, CD14, TYROBP, FOLR2, UNC93B1, TAP1, PILRA, AMPD3, EHBP1L1, SPI1, RPS6KA1, TNFRSF1B, ITGAM, PLCB2, CTSH

Set: ALK+ histiocytosis
